Organism: Homo sapiens
Source: ChEA3 tissue library, colon
Content: genes co-expressed with the factor in samples of this tissue

Co-expressed genes (300):
RP5-859M6.1, PRR27, LRTM3, CHRNB4, ZNF716, AC013470.8, BTBD7P1, KIN, OR4A49P, PATE2, ZKSCAN3, ZNF626, RP11-451G4.2, RP11-354K4.1, EML6, TBX6, LMOD3, RP11-444E17.6, RPS11P6, RP11-624J6.2, BSND, MTCO3P21, AC004159.1, LCMT2, RP11-484L7.1,
ZNF90P1, PRDM14, SULT1C5P, RP11-583F2.1, GBP1P1, LCTL, ORC6, CNDP1, RBM22P2, GLB1L3, CACNG8, TBC1D7, GABRG3, MORN3, ZNF99, RP11-217O12.1, ADGRD2, C2CD3, SLC36A2, PCDHA4, CD300LD, RILPL1, AP003068.18, CACNA1A, PGBD4,
SCRG1, XKR5, TCAF2, ANKRD7, CYP4F8, CNR2, HSPE1P16, TAAR5, MCF2L2, CASP14, PSPN, CDK4P1, SRARP, ZIM3, PCDHA9, RP5-1000K24.2, TRPM8, ZNF713, KARS1P3, CTD-2062F14.2, CCL16, CTSLP2, ZNF826P, AP006285.1, AP006285.2,
AOX3P, RP11-99A14.1, RP11-809N15.3, SNTG1, CLLU1, TEX35, RP11-266L9.1, SLC1A6, ZNF225, TRIM60, AC073333.1, ZNF493, CFAP251, RP1-217P22.2, RP11-380I10.2, RP11-179A10.2, ZNF843, OPHN1, NEK5, SLC19A4P, ADIPOR1P1, C2orf81, ZFP42, CFAP299, RP4-675G8.3,
SLC36A3, YWHAQP5, NPFFR1, TOGARAM2, CYP1A2, PRND, GNRHR2, TTC7B, FAM9C, CDH7, RP11-1016B18.1, RP11-386I23.1, USP8, PLA2G2C, TGM5, SRD5A1, CLN5, AVL9, PLA2G4D, CCDC144A, SLC22A2, RP11-58E21.1, ABCC9, RP11-402K9.1, PMCHL1,
ADAM32, ATAD3C, RP11-358L22.2, CA14, C12orf60, ZIK1P1, TNFRSF9, UNC45B, RP11-35D5.4, KCNA7, AS3MT, RP4-682E18.1, ACBD7, RP11-294O2.1, SPATA4, GPR26, TMEM78, STK31, KIR3DX1, RP11-462B18.1, OR4N2, RAX2, KLRD1, RCN2, GRM1,
GDF5-AS1, GYG2P1, PGBD2, FBXO15, SEC14L6, SEPTIN12, NR6A1, NABP1, ZNF667, SLC7A13, ACADL, OR11A1, SV2B, TP63, CPAMD8, GPR137C, KIF6, WDR17, KCNJ14, ZNF445, PPP5D1P, CFAP221, RP1-272E8.1, AC008132.13, SLITRK5,
FGF12, ZNF419, SPTLC3, GOLGA8IP, RP11-597G23.1, AC110926.4, LRRC69, DRC8, MTO1, CSPG4P12, SERPINB10, PLEKHD1, SPATA31A7, C16orf82, AC063976.7, ZNF891, AL354828.1, OR10T1P, ZYG11A, ODAPH, ZNHIT3, HSP90AB7P, RP11-820K3.3, TMEM40, NPAP1P3,
RAD51D, RP11-531F16.3, SLC47A1, KAT7, PKD1L2, CYB5R5, L2HGDH, RP3-399J4.4, DENND2C, C1orf141, GSTT4, RHD, ZNF660, SAG, ARMC10, FGF13, AC026248.1, SHISA9, LINC02898, STRC, CFAP74, SLC7A14, NXNL2, ZBTB8B, OLA1P3,
AMER2, FAM228B, SFT2D3, ERVW-1, LIN28A, FLG2, KCNH5, CFAP69, AC009060.1, RGSL1, ZNF26, FBXO48, SSTR2, SLC35E3, ZSCAN30, ADCY8, OPRM1, CIMIP5, PARP15, PNLIP, OR10K1, GRM7, SCD5, LUZP2, MGAT4C,
APOOP1, PDE11A, TSPAN10, PINLYP, RP11-628J14.1, ZC3H11D, SEC63P2, TMC2, CFAP107, ASB15, SPATA6L, SLC25A48, CCDC122, LRRD1, LECT2, HNRNPA1P40, OR4N3P, AC017081.1, AC017081.3, HNRNPA1P54, AGGF1P10, SCYL3, CCDC27, GRM6, SCN3B,
ZNF284, ZNF835, OPA3, WDR31, PCDHGA10, SNTN, OR4A46P, RP11-163O19.10, CYP17A1, RP11-74M13.4, ZNF382, C2orf92, TBX5, BEND2, LCLAT1, DNMT3A, FAM227A, RP11-19N8.2, ZNF527, MYO15A, CABP1, DYNAP, ACOXL, TCEANC2, NBEAP1

Transcription factor: NANOGNB (NANOG neighbor homeobox)
